Organism: Homo sapiens
Source: Enrichr library Elsevier Pathway Collection
Set type: genes taking part in a curated pathway
Resource: http://www.transgene.ru/disease-pathways/

Genes (11):
- ARG1 (arginase 1)
- ASL (argininosuccinate lyase)
- ASS1 (argininosuccinate synthase 1)
- CPS1 (carbamoyl-phosphate synthase 1)
- GLS2 (glutaminase 2)
- GLUD1 (glutamate dehydrogenase 1)
- GOT2 (glutamic-oxaloacetic transaminase 2)
- OTC (ornithine transcarbamylase)
- SLC25A13 (solute carrier family 25 member 13)
- SLC25A15 (solute carrier family 25 member 15)
- SLC38A1 (solute carrier family 38 member 1)

Gene set: Argininosuccinic Aciduria in Urea Cycle Disorders
